pantothenate transmembrane transporter activity
Mus musculus, Gene Ontology annotations

Enables the directed movement of pantothenate across a membrane. Pantothenate is the anion of pantothenic acid, the amide of beta-alanine and pantoic acid; it is a B complex vitamin that is a constituent of coenzyme A and is distributed ubiquitously in foods.

Identifier: GO:0015233
Synonyms: vitamin B5 transmembrane transporter activity
Parent terms: is a monocarboxylic acid transmembrane transporter activity; is a modified amino acid transmembrane transporter activity; is a vitamin transmembrane transporter activity
Aspect: molecular function
Evidence codes: IEA electronic annotation; IMP mutant phenotype; ISO sequence orthology

Genes annotated directly (1):
- Slc5a6 (solute carrier family 5 (sodium-dependent vitamin transporter), member 6): enables, IMP PMID:23104561; IEA; ISO
